Organism: Homo sapiens
Source: Gene Ontology annotations
Aspect: biological process
Evidence codes: IDA direct assay; IMP mutant phenotype

Genes annotated directly (3):
- TENT4A (terminal nucleotidyltransferase 4A): involved in, IMP PMID:30026317
- TOB1 (transducer of ERBB2, 1): involved in, IDA PMID:18377426
- TENT4B (terminal nucleotidyltransferase 4B): involved in, IMP PMID:30026317

GO term: negative regulation of nuclear-transcribed mRNA poly(A) tail shortening
Any process that decreases the frequency, rate or extent of poly(A) tail shortening of a nuclear-transcribed mRNA. Poly(A) tail shortening is the decrease in length of the poly(A) tail of an mRNA from full length to an oligo(A) length.
Identifier: GO:0060212
Parent terms: is a regulation of nuclear-transcribed mRNA poly(A) tail shortening; is a negative regulation of nuclear-transcribed mRNA catabolic process, deadenylation-dependent decay
Regulates: negatively regulates nuclear-transcribed mRNA poly(A) tail shortening
